regulation of DNA strand resection involved in replication fork processing
Gallus gallus, Gene Ontology annotations

Any process that modulates the frequency, rate or extent of DNA strand resection involved in replication fork processing.

Identifier: GO:0110026
Parent terms: is a regulation of DNA metabolic process
Regulates: regulates DNA strand resection involved in replication fork processing
Aspect: biological process
Evidence codes: IBA biological aspect of ancestor; IEA electronic annotation

Genes annotated directly (1):
- ZNF365 (zinc finger protein 365): involved in, IBA; IEA
